TMSB4XP4 (Homo sapiens): relations recorded in MSigDB transcription factor motif sets

TMSB4XP4 has its expression controlled by CDC5L; CUX1; ESRRA; LEF1; POU2F1; POU3F1; TEAD1; VSX1.